Gene set: 4-methyl-N-(3-(4-methylimidazol-1-yl)-5-(trifluoromethyl)phenyl)-3-((4-pyridin-3-ylpyrimidin-2-yl)amino)benzamide
Species: Homo sapiens
Database: Harmonizome dataset CTD Gene-Chemical Interactions
Link: http://ctdbase.org/detail.go?type=chem&acc=C498826
Set type: chemical
Association: gene-chemical associations by manual literature curation
Measurement: association by literature curation

Genes (13):
ABCC10, ABCG2, ABL1, ACACA, ATF6, BCR, CASP3, CASP7, CRKL, FOS, JUN, JUNB, KCNH2
